Curated Gene Ontology annotations of one organism
Evidence codes: ISS sequence or structural similarity

FAD binding (molecular function, GO:0071949)
- NIA (Nitrate reductase [NADPH]): enables, ISS

molybdenum ion binding (molecular function, GO:0030151)
- NIA: enables, ISS

protein serine kinase activity (molecular function, GO:0106310)
- HOG1 (Mitogen-activated protein kinase HOG1): enables, ISS

Organism: Beauveria bassiana
